# PMC10930821__F5

Organism: Homo sapiens
Source: Harmonizome dataset PFOCR Pathway Figure Associations 2024
Set type: pathway
Association: protein-pathway associations extracted from figures in published literature
Measurement: association by literature curation

Molecular mechanisms of immunogenic cell death and tumor-specific immune activation via unfolded protein response (UPR) activation by anticancer drugs (Pathway Figure Optical Character Recognition, )

Genes (8):
- ATF4 (activating transcription factor 4)
- IFNG (interferon gamma)
- TLR4 (toll like receptor 4)
- HMGB1 (high mobility group box 1)
- P2RX7 (purinergic receptor P2X 7)
- FPR1 (formyl peptide receptor 1)
- XIAP (X-linked inhibitor of apoptosis)
- P2RY2 (purinergic receptor P2Y2)

Study: PMC10930821
Link: https://pfocr.wikipathways.org/figures/PMC10930821__F5.html
